Organism: Homo sapiens
Source: ChEA3 tissue library, upper GI
Content: genes co-expressed with the factor in samples of this tissue

Co-expressed genes (300):
CDV3, GLE1, TAOK2, LETM1, HNRNPK, RP11-598P20.3, AP1B1, CCDC71, RALGAPB, DHCR7, EIF4G1, IGLV5-52, SLC3A2, FZD6, EEF2, SDSL, TP53TG5, CNOT1, ACTN4, MTSS2, CAPRIN1, METAP1, PRELID3B, IQGAP1, HDLBP,
PKDREJ, TRRAP, ALDOA, PRPS1P2, SEPTIN9, CYC1, APH1A, JAG1, CAPN1, ATP2A2, NUDT4B, NUDT4P2, FASN, GANAB, LMNA, GAPDHP61, CTD-2010I16.1, HSFX1, PRNP, ATP1A1, AC011290.5, AC090945.1, RUSF1, POM121, EIF3C,
PPAN-P2RY11, MFN2, TSSK5P, RP11-262H14.5, P4HB, SEC16A, CTSH, ITGB4, MSN, MBNL3, VPS37C, FOXK2, RP4-730K3.3, FAM53A, ZC3H7B, MTMR8, MYOF, UBQLN1, RP11-274B21.4, DUSP14, CRYZP1, SACK1H, RAPGEF1, TSSK6, ITGA6,
GPC1, LSM14B, SENP3, GTF2IP4, ISY1-RAB43, MYH9, MROH6, NUP188, RPS6KA4, UGT1A3, NUTM2G, PLEC, COL17A1, ANXA2P1, CHMP4B, ELF4, ILRUN, ANXA2, RP11-529F4.1, ZNF572, XXBAC-BPG246D15.9, CS, TTLL12, DHCR24, DIAPH1,
KCNJ5-AS1, CEACAMP10, CANX, ADAR, PKM, DLST, HSPA9, WNT3A, PABPC1P12, AC005336.4, PCNPP1, EPHA8, MMP14, ALG1L6P, BCL9L, RP11-504G3.4, PRKDC, ACTR2, HDGF, UHMK1, YWHAG, AGRN, EIF4G2, ANKRD52, SCD,
UGT1A2P, TKT, GRHL2, CLTC, GJA3, EGFR, PDIA3, LMNB1, SERPINB5, SRCAP, AC000078.5, SETX, C11orf42, CEP20, RRP9, RP11-364M6.1, LAMA5, NHSL3, MYO1E, SCRIB, VANGL1, ALDH18A1, ULBP3, POLR2A, PRPF8,
CTNNBL1, ANXA8, IARS2, ABLIM3, IRAK1, KRT5, TIGD3, XPOT, CD109, RANGAP1, PTBP3, HNRNPA1P59, TUBB4B, CYFIP1, ARFGEF2, RCC2, LGALS3BP, ZNF768, PADI3, GLUD1, SF3B3, JUP, CIMIP2C, RP3-468K18.6, BIVM-ERCC5,
TEKTIP1, MTOR, KDM5D, TBC1D2, NACC1, G6PD, IARS1, AEN, RP11-280O24.3, ESRP1, GDI2, MINK1, LAMP1, EIF4H, CDH3, CLPB, RAVER1, VAX2, GEMIN8P4, FLII, OAS3, BNC1, ATP5MF-PTCD1, DDX3Y, NUP210,
APP, TRAPPC10, FERMT1, DYNC1H1, INPPL1, TVP23C-CDRT4, RP13-39P12.2, CTNNB1, AHCY, RP11-500M8.7, U2AF2, NET1, SURF4, ARHGEF11, UBFD1, BNIP3P11, SLC38A1, GOT2, PCYT2, DHX9, RP3-525L6.2, HNRNPKP3, KBTBD4, RP11-989E6.13, SPTAN1,
ENTPD7, YBX1, EIF3B, GTF2I, C1QBPP2, TMX2P1, TPD52L2, RAI1, SSTR5, ATRN, CD44, AARS1, CHD8, RP11-603B24.2, CLUH, AC112229.1, FLNB, ARPP19, NONO, RPS2P5, PTPN11, HOXD11, KRT9, SLC39A14, ITPRID2,
HES6, HIRA, SLC1A5, OSBPL2, CCT3, ALX4, HMX1, KRT74, SRP9P1, IQCJ-SCHIP1, SNRNP200, PPP3R1, DDX5, EARS2, EMX1, DASS-23B5.1, INHA, XRCC6P2, SMG5, HMGN4, TDRD7, PRRC2B, CCT5, UBQLN4P1, TUBB8P1,
NEK2P4, TAGLN2, KLK6, KLRG2, DHX38, RP5-961K14.1, SEC61A1, ARL4C, SLC7A1, PAX7, STEAP2, SPR, EIF5A, ARHGEF34P, RP11-343C2.11, SLC7A8, TMEM250, VN1R81P, SNX12, CDC25B, PTPRU, MICALL1, VSTM5, FAM199X, GAPDH

Transcription factor: TCF20 (transcription factor 20)
